short palm
Homo sapiens, Harmonizome dataset HPO Gene-Disease Associations

Short palm. (Human Phenotype Ontology, HP_0004279)

Link: http://compbio.charite.de/hpoweb/showterm?id=HP:0004279
Set type: phenotype
Association: gene-phenotype associations by mapping disease genes to disease phenotypes
Measurement: association by data aggregation

Genes (54):
- ADAMTSL2 (ADAMTS like 2)
- B3GLCT (beta 3-glucosyltransferase)
- CANT1 (calcium activated nucleotidase 1)
- CCBE1 (collagen and calcium binding EGF domains 1)
- CDKL5 (cyclin dependent kinase like 5)
- COL11A1 (collagen type XI alpha 1 chain)
- COL11A2 (collagen type XI alpha 2 chain)
- COL2A1 (collagen type II alpha 1 chain)
- COL3A1 (collagen type III alpha 1 chain)
- COL9A2 (collagen type IX alpha 2 chain)
- CRLF1 (cytokine receptor like factor 1)
- CTNND2 (catenin delta 2)
- DPM1 (dolichyl-phosphate mannosyltransferase subunit 1, catalytic)
- EVC (EvC ciliary complex subunit 1)
- EVC2 (EvC ciliary complex subunit 2)
- FBN1 (fibrillin 1)
- FGD1 (FYVE, RhoGEF and PH domain containing 1)
- FGFR1 (fibroblast growth factor receptor 1)
- FMR1 (fragile X messenger ribonucleoprotein 1)
- GATA1 (GATA binding protein 1)
- GPC3 (glypican 3)
- HDAC4 (histone deacetylase 4)
- HDAC8 (histone deacetylase 8)
- HPGD (15-hydroxyprostaglandin dehydrogenase)
- IHH (Indian hedgehog signaling molecule)
- INPPL1 (inositol polyphosphate phosphatase like 1)
- KCNJ2 (potassium inwardly rectifying channel subfamily J member 2)
- KDM6A (lysine demethylase 6A)
- KMT2D (lysine methyltransferase 2D)
- LIG4 (DNA ligase 4)
- NDN (necdin, MAGE family member)
- NIPBL (NIPBL cohesin loading factor)
- NSUN2 (NOP2/Sun RNA methyltransferase 2)
- ORC1 (origin recognition complex subunit 1)
- PRKAR1A (protein kinase cAMP-dependent type I regulatory subunit alpha)
- RAB3GAP2 (RAB3 GTPase activating non-catalytic protein subunit 2)
- RAD21 (RAD21 cohesin complex component)
- RAI1 (retinoic acid induced 1)
- RECQL4 (RecQ like helicase 4)
- RMRP (RNA component of mitochondrial RNA processing endoribonuclease)
- ROR2 (ROR family WNT receptor 2)
- SEMA5A (semaphorin 5A)
- SETBP1 (SET binding protein 1)
- SLCO2A1 (solute carrier organic anion transporter family member 2A1)
- SMC1A (structural maintenance of chromosomes 1A)
- SMC3 (structural maintenance of chromosomes 3)
- SNIP1 (Smad nuclear interacting protein 1)
- SNRPN (small nuclear ribonucleoprotein polypeptide N)
- TBCE (tubulin folding cofactor E)
- TRPS1 (transcriptional repressor GATA binding 1)
- WDR81 (WD repeat domain 81)
- WNT5A (Wnt family member 5A)
- WRN (WRN RecQ like helicase)
- XYLT1 (xylosyltransferase 1)
